Organism: Homo sapiens
Source: ChEA3, ARCHS4 co-expression library
Content: the 300 genes whose expression follows the factor's most closely across public RNA-seq samples

Co-expressed genes (300):
ADAM20P3 CTSL3P TRIM64EP OR8D1 SALL4P5 TGM6 SNX32 JAKMIP2 POLRMTP1 L2HGDH PKMP1 SAA3P OR9I2P P2RX2 SNTG2 ZNF333 EEF1A1P32 MAP2 CALM1 RAB3C GALR3 GABRB3 PNMA2 SNRPN FZD3
TRIM64FP SCN2A ANK2 PNMA8A ABI2 TAGLN3 ADGRL3 RTN1 GRIN2B FAT3 CSRNP3 KALRN PAK3 TERF1 PTPRD RND2 ZNF311 CTNNA2 CREG2 STMN1 SNAP91 CAMTA1 MAPK10 RUFY3 BRSK2
NAPB GABRA1 ZNF483 GRIN2A FRRS1L TMOD2 DCLK1 UGT2B27P RBBP4P6 BEX1 NPM1P22 PGM2L1 MTATP8P2 GABBR2 NMNAT2 BCRP2 TMSB15A SV2B MYT1L ERC2 ZNF532 NBEA NOVA1 CADM2 FRMPD4
CLASP2 TRIM2 NLGN4X NAP1L2 NMS GNG3 KCTD16 MSANTD3-TMEFF1 KIRREL2 PPP2R2B UNC13A SNAP25 ADD2 ST8SIA3 AKAP6 NREP CNKSR2 FUT9 TCEAL7 ADCY2 GRM5 BEX3 UCHL1 USP44 PREPL
DLGAP1 SYT11 KCNA2 ZNF844 SVOP NCAM1 CELF4 RPL6P21 PPFIA2 NAP1L3 FAXC ZRANB3 PLCB1 SYT16 DNAJC6 BEX2 DIRAS2 GAP43 ANXA11 GRIA4 DPP10 BEX4 SEPTIN3 OLFM1 KIF5C
NRXN3 TMEM132B SYT1 MAGI2 ARNT2 KIAA1549L SALL2 SV2A CRIPTO RBFOX1 COXFA4 PTPRG SHC3 ATRNL1 ZC2HC1A MLLT11 MAP6 SYN2 CAMKV DPYSL2 ADGRB3 STMN2 LRP1B CLVS2 SZRD1
NDRG4 PSD3 CXADR ELAVL4 TMSB4XP4 RIMS3 MAP1B ADAM22 TSPAN7 TCEAL5 CSMD3 L1TD1 PPP1R9A AUTS2 GABRA4 SEMA6A RAB5C STOX2 ARHGEF9 TMEM130 PEX5L ELMOD1 KIF1B CACNG7 XKR4
CHL1 SULT4A1 RIMS2 TLN1 SNURF ELAVL2 FAM120A SOX2 ZNF738 PFN2 TMEM178B GSTA4 DLG2 STXBP5L HPCAL4 TUBA1A POLR3G VSNL1 CNTNAP2 LSAMP SCN8A NRCAM TMEFF2 LRRN1 RTN3
KIF21A VASH2 MCF2L2 GABRA5 CSRP2 DLGAP2 DRAXIN DOCK3 UBE2V2 ZFP42 WDR1 FGF14 NELL2 ENO2 RIMS1 ST6GALNAC5 GABRG2 FOXP2 SUMO2 TUBB2A ELF4 SCN3B CNMD ATP8A2 BTBD8
P4HB SDF4 ANKRD18CP APBA1 MYH9 RGS7BP STAT6 MGAT4C CDK5R1 PCLO CRMP1 ISY1-RAB43 DNM2 LRRC49 EHBP1L1 AK5 STMN4 AMPH UNC80 MAP1A MAPT ORC4 POU3F2 NAP1L5 SEC61A1
CTNND2 NTRK3 FAM131A LMO3 MSN RAB6B PIEZO1 SLITRK1 NEGR1 KIF5A MOGS NSG2 GNAO1 RAB1B ZDHHC5 PJA2 ATCAY KCNB1 IMP3P2 TMEM200C FLII TRIM25 KIAA0408 BRINP1 SCN3A
MAGED4B IRAK1 DGKB MAGI1 WDR17 PTPRO SELENOW ATP9A GANAB BEX5 ATP2B3 HMGB3 POU3F4 HDAC1 MVP GRIK2 HCN1 TAGLN2 GPR137C RNFT2 NGRN TTLL7 CNTNAP5 CHRM3 CAST

Transcription factor: ZMAT4 (zinc finger matrin-type 4)
